Organism: Danio rerio
Source: Alliance of Genome Resources curated wild-type expression
Aspect: zebrafish anatomy

Genes expressed here (3):
- slc12a3 (solute carrier family 12 member 3): (Larval:Days 7-13, RNA in situ) PMID:25677367
- gata3 (GATA binding protein 3): (Larval:Days 21-29, RNA in situ) PMID:25677367; (Larval:Days 7-13, RNA in situ) PMID:25677367
- kl (klotho): (Adult, RNA in situ) PMID:22885518

Further genes annotated to more specific terms (24):
- akr1a1b (aldo-keto reductase family 1, member A1b (aldehyde reductase))
- bdnf (brain derived neurotrophic factor)
- bglap (bone gamma-carboxyglutamate protein)
- cdh17 (cadherin 17, LI cadherin (liver-intestine))
- clcnk (chloride voltage-gated channel K)
- cubn (cubilin (intrinsic factor-cobalamin receptor))
- f11r.1 (F11 receptor, tandem duplicate 1)
- foxj1a (forkhead box J1a)
- gla (galactosidase, alpha)
- irx1a (iroquois homeobox 1a)
- irx1b (iroquois homeobox 1b)
- mafba (MAF bZIP transcription factor Ba)
- ngfb (nerve growth factor b (beta polypeptide))
- ntf3 (neurotrophin 3)
- ntrk1 (neurotrophic tyrosine kinase, receptor, type 1)
- ntrk3a (neurotrophic tyrosine kinase, receptor, type 3a)
- pglyrp2 (peptidoglycan recognition protein 2)
- pglyrp5 (peptidoglycan recognition protein 5)
- pglyrp6 (peptidoglycan recognition protein 6)
- rhcgb (Rh family C glycoprotein b)
- slc12a1 (solute carrier family 12 member 1)
- slc13a1 (solute carrier family 13 member 1)
- slc20a1a (solute carrier family 20 member 1a)
- trpm7 (transient receptor potential cation channel, subfamily M, member 7)

Structure: renal duct
Tubes in the kidney that collect and transport urine.
Identifier: ZFA:0005289
Parent terms: is a duct; part of kidney
Child terms with annotated genes: renal tubule (25); proximal convoluted tubule (3); proximal straight tubule (4); distal late tubule (2); distal early tubule (2); collecting duct (1); developing mesonephric distal tubule (1)
